Organism: Homo sapiens
Source: Harmonizome dataset COMPARTMENTS Curated Protein Localization Evidence Scores
Set type: cellular component
Association: protein-cellular component associations by integrating evidence from manual literature curation
Measurement: association by literature curation

Genes (34):
GNG5, GNAT2, GNB1, GNAS, GNA15, GNGT2, GNB2, GNG3, GNAZ, GNAL, GNAT1, GNAO1, GNAT3, GNG2, GNAI1, GNAI3, GNA14, GNA12, GNA13, GNA11, GNAI2, GNAQ, GNG13, GNG12, GNG11,
RGS7, RGS9, RGS11, GNG7, GNG4, GNG8, RGS6, GNG10, GNGT1

Set: heterotrimeric g-protein complex
Any of a family of heterotrimeric GTP-binding and hydrolyzing proteins; they belong to a superfamily of GTPases that includes monomeric proteins such as EF-Tu and RAS. Heterotrimeric G-proteins consist of three subunits; the alpha subunit contains the guanine nucleotide binding site and possesses GTPase activity; the beta and gamma subunits are tightly associated and function as a beta-gamma heterodimer; extrinsic plasma membrane proteins (cytoplasmic face) that function as a complex to transduce signals from G-protein coupled receptors to an effector protein. (Gene Ontology, GO_0005834)
